Organism: Danio rerio
Source: FishEnrichr library GO Biological Process GeneRIF
Set type: genes linked to the term through PubMed papers that mention both

Genes (13):
- cxcl8a (C-X-C motif chemokine ligand 8a)
- cyp27b1 (cytochrome P450 family 27 subfamily B member 1)
- fam49a
- klf6a (KLF transcription factor 6a)
- mmp2 (matrix metallopeptidase 2)
- mmp9 (matrix metallopeptidase 9)
- ndrg1b (N-myc downstream regulated 1b)
- nr3c1 (nuclear receptor subfamily 3, group C, member 1 (glucocorticoid receptor))
- ptenb (phosphatase and tensin homolog B)
- rad51 (RAD51 recombinase)
- urb2 (URB2 ribosome biogenesis homolog)
- vdra (vitamin D receptor a)
- wnt9a (wingless-type MMTV integration site family, member 9A)

Gene list: hematopoietic stem cell proliferation (GO:0071425)
